Gene list: MP_ABNORMAL_INVOLUNTARY_MOVEMENT
Species: Mus musculus
Database: MSigDB 2026.2.Mm, Mammalian Phenotype Ontology
Description: anomaly in movements that occur independent of planning (e.g. reflexive behavior)
Exact source: MP:0003492

Members (1500):
Celsr1, Dgkk, Aire, Sumf1, Arvcf, Ust, Kif5a, Hfe, Laptm4b, Otop1, Cyba, Vegfa, Prex2, Sall4, Tmie, Ldhb, Slc44a2, Foxp2, Hoxb1, Snap91, Rps6ka1, Tex47, Fnip1, Ppm1l, Smoc1,
H3f3b, Pgpep1, Ache, Bicral, Gnas, Cacna2d3, Pcdh15, Rxylt1, Mcph1, Scamp5, Rab5a, Dmtf1, Acer3, Htr2c, Serpinb5, Ccnj, Id3, Bmp4, Dysf, Atp1b2, Tmem72, F2rl1, Myo10, Psip1, Dtx3,
Cfl2, Mir124a-1, Cast, Gnptg, Alg12, Pcdhb22, Gabra3, Gpr152, Rnf10, Ednra, Pmel, Prkab1, Kcnd2, Dnal4, Ptprf, Lrfn2, Adamts16, Galnt12, Otog, Sele, Krtcap2, Gnl1, Tspyl5, Colec12, Elavl4,
Drd3, Chd7, Ntf3, Pum2, Pou4f1, Klhdc1, Tram2, Prmt8, Ocm, Mcoln3, Zfpl1, Polb, Idh3b, Plekhf2, Chrnb3, Fgf14, Pou2af3, Sec14l4, Hcn1, Col12a1, Klhl9, Tmem255b, Mboat1, Pak5, Gnb1,
Dbf4, Twist2, Mapt, Maoa, Isl1, Ipp, Fam81a, Cyp7a1, Cox7a2l, Slc6a1, Arrdc1, Gspt2, Smn1, Smg6, Rnf7, Tgif1, Septin5, Primpol, Fuca1, Neto2, Wbp1l, Sema3e, Lbr, L1cam, B3galt2,
Farp1, Ppargc1a, Slc27a4, Zfp629, Pla2g6, Tmem35b, Zfp39, Vac14, Cacna1b, Mag, Ccdc78, Selenop, Arf2, Mtmr9, Htr1b, Zfp423, Zfp422, Zbtb43, Gabbr1, Pex7, Nmb, Vps16, Tmub2, Trpv1, Tprn,
2700097O09Rik, Ywhaz, Afg3l2, Ccl2, Mybbp1a, Ficd, Jakmip2, Atg4b, Rtn4, Ehmt1, Ubl7, Gng7, Sema3f, Kctd1, Gpsm2, Mettl23, Clrn1, Bfsp1, Phlpp2, Gabra1, Vgll3, Hcn2, Setx, Gria2, Gabrp,
Knop1, Rgs18, Hsd17b1, Cttnbp2nl, Prrt2, Adcy1, Trak1, Tacr1, Mcoln1, Eps8l2, AU040320, Mgat2, Tomt, Egfem1, Slc17a5, Ppp2r5c, Olig2, Exoc3l, Tnks2, Col11a2, Cdk13, Map3k1, Gabrb3, Zfp119a, Ptpn9,
Tmem17, Ppm1a, Ercc2, Il10ra, Hipk2, Myo6, Mir34a, Lmtk3, Grk5, Ntf5, Gmeb2, Pou3f4, Mdk, Bsn, Usp18, Dpysl5, Elovl5, Atp13a2, Scn1b, Fgfr1, Eva1c, Pacsin2, Kcnd3, Hpse2, Phkb,
Eefsec, S1pr2, Postn, Ush1c, Ttpa, Fgf10, Zfp719, Nr1d1, Pex6, Nrxn2, Dagla, Kdm8, Hoxb8, Degs1, Casr, Kcnn2, Otc, Psap, Amotl2, Iqgap2, Smpd1, Gnao1, Cnot6l, Tmem185b, Pkn2,
Ppt1, Anp32e, Tm2d2, Fig4, Gabbr2, Cldn12, Lpcat2, Mier1, Arhgef9, Bcl2l15, Bltp1, Pex5l, Slc5a7, Timm8a2, Nipbl, Ralgapa1, Cdc123, Cacng2, Foxred2, Cpa6, Tap1, Lpar5, Rida, Araf, Sec61a2,
Afap1l2, Ctnna2, Cers6, Usp31, Btd, Sult4a1, Tafa2, Kcnip3, Nacc1, Cdkn2aip, Hoxa1, E2f3, Hipk4, Ssbp2, Tmem181a, Peak1, Ryr1, Rab11fip4, Mboat7, Tardbp, Sprr1a, Aldh2, Ttc17, Tbl1xr1, Otof,
Arr3, Atp1b1, Tmem145, Dvl1, Anapc1, Abcd2, Fgf3, Kcnq1, Abhd15, Usp14, Chrm4, Prss53, Mdga2, Vdac1, Slc4a10, Srrm3, Osbpl6, Irx1, Ildr1, Rdx, Lamc1, Nolc1, Chchd10, Trpm7, Gigyf2,
Sox2, Dock3, Atp1a3, Mfsd8, Zfp91, Ptpn2, Casp2, Ube2b, Prkcsh, Thra, Selp, Stmn2, Tpp1, Faf1, Gfi1, Epg5, Lrit1, Ccnt1, Duoxa2, Igsf11, Klf7, Dbnl, Atp6v0a4, Decr1, Cyp2c23,
Cct3, Tmem256, Opa3, Usp46, Glra1, Slc26a4, Apoe, Scyl2, Gde1, Pomgnt1, Syt2, Scarb2, Th, Cul3, Ube2m, Pde4c, Nsun5, Clk2, Ky, Rps26, Qki, Alg2, Zscan10, Fgf11, Ucn,
Pop4, Atp6v0a1, Nsd3, Sod2, Muc5b, Ube2l6, Sox21, Hspa4, Tiprl, Ntsr2, Cldn11, Bace1, Ptprg, Hoxb13, Slc8b1, Ass1, Nell1, Stac3, Prep, Tmem127, Vapb, Tmem87a, Sgsh, Napa, Rnmt,
Cyb5d1, Gcnt1, Akap12, Trim2, Fbxl21, Msn, Uchl1, Noxo1, En2, Ofcc1, Msl1, Dock4, Rbm22, Cdin1, Thrb, Oca2, Apmap, Grm7, Epha10, Map1b, Leprotl1, Tlr3, Gcdh, Patj, Rasl11b,
Rab39b, Trib2, Dnajb11, Pla2g5, Spag17, Ptgr2, Scn1a, Grin1, Kl, Stx1a, Anxa11, Efna4, Krtap8-1, Ankfn1, Ryr2, Elavl1, Nav2, Ntaq1, Ercc1, Cep250, Sufu, Prkd2, Ap4e1, Chrna3, Hsbp1l1,
Ctnnb1, Mtmr3, Trmt2a, Nfix, Cdk5, C1qc, Zbtb5, Abca12, Mrpl22, Sgms1, Prpf40a, Tmem51, Eaf1, Wdr81, Iigp1c, Ect2, Bend6, Cit, Fam110b, Ccl3, Kif14, Slc9a4, Pdyn, Adarb2, Tlcd3b,
Scn10a, Ifit3, Kpna4, Enpp1, Ric8a, Rnf187, Idua, Slc17a8, Jam3, Cpe, Il6st, Tbp, Fkrp, Bex6, Opn4, Canx, Zfp24, Vegfb, Slc29a3, Abca16, Plag1, F2, Bex2, Inhba, Oxtr,
Abca5, Tenm4, Cdkl5, Ap3b2, Slc6a6, Tlr4, Cln8, Tfap2a, Cars2, Trp53cor1, Cldn9, Pip5k1c, Esr1, Egr3, Nos2, Zdhhc9, Ydjc, Esr2, Svop, C2cd2l, Atoh1, Raf1, Acy1, Bloc1s4, Notch1,
Rab3il1, Cyp19a1, Fign, Samm50, Zmym2, Atrn, Flnc, Fgf20, Dhcr7, Meox2, Eogt, Snap23, Dhx30, Naaladl2, Gal3st1, Gabra2, Nfia, Glb1, Spryd3, Lhfpl2, Prepl, Avp, Cmya5, Zfp326, Prss54,
Gt(ROSA)26Sor, Maf, Aars2, Shank1, Lman2, Clstn2, Igf2r, Atp7b, Cckbr, Abcb1a, Abcc5, Slc6a9, Tyw1, Csnk1g3, Mkks, Slc12a2, Ccr10, Rnf103, Fbxo33, Cln3, Phf14, Tex29, Oplah, Gabrr1, Letmd1,
Ccdc117, Esd, Arsj, Trp53, Cts6, Coro1c, Zfp69, Stambp, Elmod1, Csnk1g2, Klhdc2, Hmgn1, Bicd1, Wnt7a, Cggbp1, A830031A19Rik, Hsd17b4, B9d1, Pfdn6, Tecpr2, Clp1, Fmr1, Hdac4, Tnfaip8l1, Fam43a,
Pax5, Slitrk2, Phf6, Hspd1, Cacfd1, Ddc, Ppil3, Ang, Cntfr, Awat2, Kcna2, Spin1, Atp6v0d1, Bmp7, Hacd3, Itga11, Mcub, Kmt2d, Pura, Dnaaf4, Bckdk, Spta1, Rpl24, Lpin1, Bbs2,
Acsl6, Peds1, Spred1, Epha4, Esrra, Plxna4, Vopp1, Nrl, Selenot, Gria3, Gsto1, Xylb, Cd22, Kcnh5, Toe1, Pcm1, Chrm3, Epb41l3, Gad1, Cmah, Itpr1, Igf2bp3, Eef1a2, Acp2, Dnm1,
Orc6, Ckmt1, Plp1, Myo3b, Mms22l, Fkbp1b, Kif1b, Gins4, Prkg1, Nox3, Apobec1, Srbd1, Atxn7, Nid1, Aars1, Dlg4, Dis3, Snap25, Rnps1, Npc2, Ighmbp2, Wdr47, Npy2r, Clcn7, Phgdh,
Tex2, Adprm, Yeats2, Wfs1, Tbc1d9b, Kcnj10, Ralgps1, Rabl2, Syt14, Slc7a7, Mtmr2, Ube2a, Nphp3, Cntnap1, Epb41l1, Large1, Lrrc41, Polr1c, Stk35, Mto1, Drgx, Clcf1, Rnf25, Shank3, Car8,
Garin1a, Strada, Gbx1, Spg21, Rnf166, Kdm5a, Herc3, Arid1b, Ptprq, Sptbn2, Abcd3, Hoxc8, Cacna1d, Fads3, Nova1, Tmem222, Erbb3, Plppr5, Pou3f1, Neu1, H2az1, Scrn1, Marveld2, Gpr15, Setd5,
Shank2, Adipor2, Foxa2, Bdnf, Wwox, Ostf1, Jup, Nin, Npy1r, Ugt8a, Col9a2, Minar2, Herc1, Gas2l2, Syce1, Nek11, Gng12, Barhl1, Abhd12, Dhrs1, Ciroz, Pabpn1, Arl6ip1, Kcnj13, Aebp2,
Catsperz, Tmem160, Stk3, Mapk15, Gramd1c, Aifm1, Hgs, Nrxn1, Vgf, Npr2, Osbpl8, Taok3, Atp2b1, Gjb6, Herpud2, Inhbb, Pdgfra, Ccnd1, Gpr156, Adra2c, Dlg2, Ube2o, Zfp174, Dpp9, Fcgr3,
Cog7, Ctsa, 2810408A11Rik, Mafg, Fezf1, Tpk1, Stam, Pcyox1l, Tk2, Elp1, Dnajc5, Mgll, Gm12258, Gipc3, Ntsr1, Zic1, Itga2, Tyrobp, Cant1, Myo7a, Far2, Rab11fip3, Rai1, Vwa5a, Kif3c,
Fgf2, Ss18, Shisa7, Faah, Pax4, Cdh2, Enpep, Cplx2, Klc2, Atp1a2, Grxcr1, Spag4, Zfp524, Gria1, Slc39a14, Nrg1, Oard1, Mipep, Ikzf2, Kif13a, Sox14, Gcgr, Myo1d, Kcne1, Cacna2d2,
Sod1, Ahr, Mmp24, Pycr2, Madd, Ski, Npc1, Ntrk2, Atxn7l1, Trpm1, Cfhr1, Sall3, Hif1an, Ylpm1, Esrrg, Slc25a46, Kdm5b, Dnase1l2, Clrn2, Setmar, Zc3h7b, Slc7a10, Prkx, Zic3, Rab10,
Hdac2, Lpgat1, Boc, Miga1, Egr2, Nmnat1, Ajap1, Sp4, Fastkd5, Stim1, Ireb2, Foxe3, Irgm2, Wbp2, Pgap3, Rnf41, Fshr, Mon1a, Tram1, Clstn3, Btbd2, Smc5, Clpp, Pou4f2, Nat8f5,
Adam23, Csmd1, Llgl2, Lepr, Slc17a6, Vps13b, Acbd5, Grid2ip, Scx, Tomm40, Il1a, Bmal1, Foxi1, Mir124a-1hg, Asic3, Anks1, Palm3, Musk, Pitx3, Gpr52, Eef1akmt2, Hapln1, Osbpl1a, Rcor3, Mlx,
Fgf9, Ctsf, C1qtnf1, Golga5, Spr, Rnd3, Suco, Tmem132e, Vti1a, Wdr6, Ank3, Neurod2, Nlk, Hipk3, Tlr2, Nfatc3, Ankib1, Pkia, Arsa, Sacs, Bbs5, Tfap2b, Lncpint, Pkig, Tor1a,
Pmp22, Agrn, Triobp, Zbtb12, Plod2, Ap3d1, Srr, Camk4, 2310039L15Rik, Slc12a7, Chrna7, Bacc1, Bmi1, Mrgprd, Unc5c, Tubb4a, Nt5dc2, Rab27a, Sipa1l1, Satb1, Gipr, Slc48a1, Mrgbp, Lrrc7, Rpe65,
Ncald, Irgc, Zdhhc5, Becn1, Ackr3, Nt5dc1, Tmem240, Atp7a, Myh1, Ltn1, Spart, Myo15a, Nptn, Lilrb4b, Fgf7, Klra7, Cep85l, Cfap276, Nufip2, Tas2r138, Itk, Calcoco1, Syngap1, Rilpl1, Herc2,
Tbx10, Rel, Wdsub1, Foxo3, Fgf23, Slc38a10, Lif, Spata21, Tmem108, Gtf2ird1, Zic2, Ypel3, Slc5a5, Slc20a2, AI593442, Tmco6, Irf4, Atp8a2, Top3a, Gdap2, Mmaa, Ngfr, Zbtb24, Il15, Nalf2,
Syngr2, Slitrk1, Slc25a39, Klk5, Epm2a, Phldb2, Enpp5, Cacna2d1, Ndrg4, Gria4, Tent5a, Nxph3, Pank2, Rreb1, Cav1, Stoml3, Cdh23, Chn1, Msi2, Ptger1, Sh3tc2, Kmt2e, Atcay, Ankfy1, Endod1,
Whrn, Emx2, Slc33a1, Nhs, Abl2, Dnajc11, Serpina3n, Hhatl, Pi4k2a, Paqr6, Phox2b, Stard9, Brd7, Mapk6, Mfng, Lmod3, Csmd3, Aadat, Ube3a, Plscr1, Tnnc1, Cers1, Nlgn3, Rtraf, Lrrc63,
Arhgap32, Grid2, Rbpj, Acbd3, Cttn, Zfp827, Mid1, Tcf7, Fbxo30, Ppfia4, Clic5, Dmd, Cacna1a, Tbc1d22b, Crebrf, Clk1, Six1, Meis1, Gpr146, Wrnip1, Ntrk3, Arhgef4, Jmjd6, Zeb1, Hecw1,
Rad51ap1, Chst2, Nrtn, Dnaja4, Lcn12, Wdr45, Tmem68, Pcsk2, Tars3, Wdr38, Lmx1a, Gramd2b, Plcb1, Lyst, Erbin, Rnf217, Ino80, Kcnab2, Eps8, Hprt1, Kcnj6, Myc, Atxn1, Knstrn, Il22,
Vamp1, Adamtsl4, Atp2a2, Adnp, Spp1, Kcnc1, Slc12a6, Pspc1, Ubn1, Sun1, Rhbdl3, Atp13a3, Trpv4, Auts2, Hottip, Otud7a, Tnfrsf14, Mir199a-2, Ffar2, Rab5b, Myt1l, Baiap2l2, Src, Klhdc7b, Slc24a5,
Cyp2u1, Cyb561, Clcn1, Cuedc1, Lpin2, Ppt2, Eif3d, Npas3, Agbl1, Rab15, Ints10, Mitf, Hmbs, Asic1, Cep170b, Stat1, Disc1, Htt, Dym, Ndrg1, Sptbn4, Cacna1s, Fos, Spmap2l, Wars1,
Pde6b, Cntnap4, Ap1s2, Grin2a, Dusp7, Ubr7, Ntn1, Adam32, Agap1, Glyr1, Zfyve27, Lrr1, B4gat1, Kcna1, Grin2d, Iffo2, Grin2b, Itsn1, Nt5c2, Gch1, Drd1, Ten1, Eno3, Plscr5, Trip13,
Ntng2, Cbarp, Kantr, Cadps2, Camk1, Aspa, Slurp1, Secisbp2l, Nmt2, Sox10, Reln, Scn8a, Ncoa7, Lrrc4, Edem3, Slc6a4, Htra2, Dst, Ano8, Kcnv1, Dyrk1b, Vdr, Pou4f3, Ap5b1, Clic6,
Prodh, Smdt1, Tox, Scn4b, Plaa, Agtr2, Tsc1, Ndufs4, Frrs1l, Pkp4, Eml1, Nedd4, Ap5s1, Nlgn2, Proser2, Spink12, Relch, Helt, Glrb, Lpcat1, Lipi, Slc25a12, Slc30a4, Agl, Ikbkg,
Gabrg2, Tmtc4, Atf2, Bbs4, Drd2, Mpped2, Pafah1b1, Mecom, Mecp2, Cyfip2, Camsap3, Nbea, Fbxo2, Fbxo10, Trim44, Chd8, Matr3, Hoxc12, Hmbox1, Cyp4f16, Dmrta2, Clcn3, Fbxo11, Fbn2, Colgalt2,
Eef1b2, Slc41a3, Fyn, Casp3, Zfp106, Gdf5, Tmod2, Eftud2, Cabp2, Slurp2, Psd3, Mpdz, Rb1, Akr7a5, Zfp706, Ccdc28a, Rasal2, Ccnb1, Prnp, Gja1, Abca2, Inpp4a, Lats2, Lgi4, Prkn,
Lag3, Adgra1, Tcf4, Nrcam, Oxt, Nr4a2, Prokr1, Cacnb4, Lamb1, Scyl1, Hnrnpu, Zfp280d, Grm1, Dhtkd1, Runx2, Mrtfa, Bahd1, Nrip3, Rorb, Pfdn1, B4galnt2, Pi4ka, Usp53, Myog, Nrdc,
Mpz, Tshz3, Dnm1l, Fndc4, Stk32c, Lama4, Ppy, Dync1h1, Zfp60, Dag1, Nedd4l, Cd274, Vax2, Morc2a, Adra2a, Ube2h, Bambi, Nhlrc1, Eya2, Spns2, Hmgxb4, Ngf, Atn1, Grm6, Ttbk1,
Nr2f1, Grhl2, Kcnj3, Wasf1, Prdm13, Ap2a2, Guk1, Pex2, Cad, Pjvk, Adgrv1, Elovl6, Ptpn20, Pomk, Lat, Mybpc1, Bin2, Agtpbp1, Rora, Strbp, Utp4, Psen1, Mir96, Mbp, Sbf2,
Atf7, Arap3, Bloc1s5, Nos1ap, Lama2, Zfyve26, Srrm4, Dhx9, Tspan12, Hip1, Myo1a, Ush1g, Sorbs2, Myo5a, Espn, Zfp689, Slc6a5, Gpr61, Epgn, Slc8a3, Ntrk1, Sstr5, Entpd1, Atp2b2, Cep126,
Trim67, Colq, Rab18, Rbm6, Mob2, Foxb1, Dab1, Comt, Pts, Dhdds, Sgip1, Mysm1, Abcd4, Bach2, Cacna1g, Galc, Cimap1d, Fam8a1, Kalrn, Acsf2, Vps54, Tvp23b, Rell1, Slc2a3, Atp8b1,
Prss2, Nol8, Brix1, Tbc1d7, Poc1a, Ank1, Ift74, Stim2, Zpld1, Pitpna, Cep128, Stub1, Ankrd24, Efnb3, Otogl, Plekha5, Pcdh12, Borcs7, Slc17a7, Trpa1, Zic4, Arhgef33, Snrnp200, Sgf29, Dynll2,
Spag7, Nefl, Awat1, Ankrd11, Lama1, Col13a1, Adra1d, Fzd4, Tmem116, Eps15l1, Folh1, Chp1, Elp6, Bicd2, Trf, Prpf6, Prx, Ptpra, Twsg1, Kcnma1, Sarnp, Elp2, Gdap1, Loxhd1, Lrba,
Senp7, Slc12a5, Ash1l, Pcnx4, Tmem63b, 4930563E22Rik, Scamp2, Susd6, Iqce, Gsk3a, Cys1, Timp2, Ear6, Pyroxd1, Asah1, Aak1, Rfxank, Ptcd3, Rln3, Otoa, Scn4a, Upf3b, Synj1, Hexb, Syncrip,
Spg11, Zmpste24, Riiad1, Cdc37, Dixdc1, Cib2, Abcg8, Fbxo41, Slitrk6, Ucp2, Cisd2, Ttc4, Slc25a21, Cldn13, Golga1, Naxe, Opa1, Frmd7, Itch, Gnptab, Grik5, Ublcp1, Kif1a, Pitrm1, Zfp462
